ZFP62 (ZFP62 zinc finger protein)
Homo sapiens, ChEA3 tissue library, prostate

Content: genes co-expressed with the factor in samples of this tissue

Co-expressed genes (300):
PGGT1B, ZGRF1, RP13-492C18.2, ANKRD26P1, ZNF676, CHRM2, RBAK, TRIM36, RP11-561N12.2, ZNF98, SUDS3, APPL1, GABRA1, RP11-529P9.1, H3C12, AMER3, WDR17, PPIL4, MATR3, GXYLT1P3, ZNF107, ZNF148, PHF14, ZNF678, ZBTB10,
RBMY1A1, RPL36A-HNRNPH2, KRR1, ZNF727, PRP4K, EIF4B, ZNF680, ZNF92, NDUFA5, GUCY1A2, PAXBP1, AP1AR, RPL35P2, ZSCAN23, ATG12, METTL14, RAPGEF6, PCM1, CDC40, U2SURP, SMARCAD1, RP11-432B6.3, CEP97, GRM8, CCDC14,
ZNF253, UNC13A, TOP2B, TPR, RLIM, MTX3, HNF4G, RP11-603B24.1, GAS2, PEX1, ZNF782, AKAP9, TPTE, DDX53, ZNF736, RBMY1E, TRAPPC11, AC026348.1, LCORL, ZNF12, ZNF138, CCDC144CP, SENP7, MINDY4, RP11-111F16.2,
NEK4, SGCZ, NLGN1, FAM76B, GABRB2, MIER3, TYW1B, CAPN7, PANK3, H2BC5, ZNG1A, ZNF41, C2CD5, UBA5, HNRNPH1, RPL21P75, KNTC1, PCDHA13, NDUFS1, PHF3, ZNF449, SEPTIN14P12, ZNF681, VGF, RBM12B,
PRKAA1, SMC1B, PPP1R9A, RP11-632C17__A.1, SSX2B, ARID2, NEDD8-MDP1, DENND6A, BLTP3B, ZNF254, AP3M2, ZNF729, THOC1, SMCHD1, SSX3, ZNF723, CETN3, LSM8, RP11-270C12.3, VN1R110P, LUC7L2, ZNF141, RP11-462L8.2, NSD1, SLC30A9,
ELMOD2, ARB2A, CCSAP, EPM2AIP1, SNX13, ZBTB11, SSX2, RIMBP3, ZNF721, BDP1, ZDHHC23, ZNF43, ZNF700, CCDC77, PALS2, UBXN7, FXR1, NBN, CEP295, MGA, RBM27, ZNF717, BCOR, ELAPOR2, DNAJC13,
THAP5, ZNF260, USP37, SYP, ZNF441, NUP107, C11orf58, SMAD5, RANBP2, RPGRIP1L, NPM1P27, ZNF443, DIPK2A, RP11-746P2.3, NAPB, AC000374.1, TMEM170B, ZNF492, HMGB2, IFT88, RP11-407N17.3, ANKRD28, RBM12, SPICE1, REST,
RIOX2, SLITRK1, BRWD1, PRPF39, GIGYF2, DCP2, FAM185A, ZNF510, EPHA3, RRAGD, ZBTB41, NFXL1, SLC25A46, TMEM161B, DNAJB14, POLI, MED23, LMBR1, AP000275.65, DENND11, OR8C1P, ZNF491, NUFIP2, CPLX2, PHF6,
TMEM65, YTHDC2, CCNH, DCAF16, IFT74, GTPBP10, FIGNL1, POLA1, IQCB1, RALGPS2, CEP57L1, TTC21B, AGGF1, JMY, ATRX, SCAF8, ZNF24, CPSF6, UQCRB, UBR5, GPATCH2, SMC5, AVPR1A, ARL1, GPBP1,
MBTD1, ZNF93, PDS5A, CEP63, SP3, SMU1, CYCSP41, C5, SNX4, H2BP2, ZFYVE16, SENP6, FAM111B, KIF21A, KIAA1143, USP15, NUDT21, SMARCC1, RP11-255H23.2, ALG10B, ZNF100, ETAA1, ETNK1, CEP70, AHCTF1,
USO1, SMPDL3A, ZNF252P, ZHX1, RO60, NAA25, ZNF595, KAT6A, RP11-195B21.3, KCNH5, RP11-1281K21.10, ZNF227, ZNF451, CRNKL1, FRG1DP, ZNF638, HDAC8, SAXO6, CHD1, PPP4R3B, OR8D2, TPP2, ZNF84, EIF4HP1, RBM41,
ZNF146, MCCC1, KCNMB4, BCLAF1, PAX5, ZNF112, BEX1, USP47, PUS7L, XPA, RPL7P48, LYSMD3, VEZT, PREPL, CPEB4, SPCS3, N4BP2, WDR48, MOB1B, HNRNPU, PRLR, CSNK1A1, POLK, DSEL, LIN54
